Organism: Mus musculus
Source: miEAA, miRWalk GO mature

microRNAs (21):
mmu-let-7b-5p, mmu-miR-136-5p, mmu-miR-149-5p, mmu-miR-15a-5p, mmu-miR-17-5p, mmu-miR-181a-5p, mmu-miR-19b-3p, mmu-miR-223-3p, mmu-miR-24-3p, mmu-miR-26a-5p, mmu-miR-297a-5p, mmu-miR-301b-3p, mmu-miR-30e-5p, mmu-miR-324-3p, mmu-miR-340-5p, mmu-miR-34b-5p, mmu-miR-425-5p, mmu-miR-541-5p, mmu-miR-758-3p, mmu-miR-7b-5p, mmu-miR-9-5p

microRNA set: GO0032886 regulation of microtubule based process
